Myofibrillar myopathy
Homo sapiens, Enrichr library Rare Diseases AutoRIF Gene Lists

Set type: genes associated with a disease
Resource: https://amp.pharm.mssm.edu/geneshot/

Genes (116):
- ABR (ABR activator of RhoGEF and GTPase)
- ACTA1 (actin alpha 1, skeletal muscle)
- ACTC1 (actin alpha cardiac muscle 1)
- ACTN2 (actinin alpha 2)
- AFM (afamin)
- ANKRD2 (ankyrin repeat domain 2)
- ANO5 (anoctamin 5)
- ANXA11 (annexin A11)
- APP (amyloid beta precursor protein)
- BAD (BCL2 associated agonist of cell death)
- BAG3 (BAG cochaperone 3)
- BAX (BCL2 associated X, apoptosis regulator)
- BCL2 (BCL2 apoptosis regulator)
- BRD8 (bromodomain containing 8)
- C9orf72 (C9orf72-SMCR8 complex subunit)
- CAPN3 (calpain 3)
- CBS (cystathionine beta-synthase)
- CDK1 (cyclin dependent kinase 1)
- CDK2 (cyclin dependent kinase 2)
- CDK4 (cyclin dependent kinase 4)
- CDK5 (cyclin dependent kinase 5)
- CDK7 (cyclin dependent kinase 7)
- CFL2 (cofilin 2)
- CHD7 (chromodomain helicase DNA binding protein 7)
- CIMAP3 (ciliary microtubule associated protein 3)
- COIL (coilin)
- COL6A1 (collagen type VI alpha 1 chain)
- COL6A3 (collagen type VI alpha 3 chain)
- CPT1B (carnitine palmitoyltransferase 1B)
- CRYAA (crystallin alpha A)
- CRYAB (crystallin alpha B)
- DMD (dystrophin)
- DNAJB6 (DnaJ heat shock protein family (Hsp40) member B6)
- DOK7 (docking protein 7)
- DSP (desmoplakin)
- DYDC1 (DPY30 domain containing 1)
- ELAVL4 (ELAV like RNA binding protein 4)
- FHL1 (four and a half LIM domains 1)
- FLNA (filamin A)
- FLNC (filamin C)
- FNIP1 (folliculin interacting protein 1)
- GAA (alpha glucosidase)
- GNE (glucosamine (UDP-N-acetyl)-2-epimerase/N-acetylmannosamine kinase)
- GPN1 (GPN-loop GTPase 1)
- HP (haptoglobin)
- HSPA8 (heat shock protein family A (Hsp70) member 8)
- HSPB1 (heat shock protein family B (small) member 1)
- HSPB6 (heat shock protein family B (small) member 6)
- HSPB8 (heat shock protein family B (small) member 8)
- KY (kyphoscoliosis peptidase)
- LAMA2 (laminin subunit alpha 2)
- LAMP2 (lysosome associated membrane protein 2)
- LDB3 (LIM domain binding 3)
- LIM2 (lens intrinsic membrane protein 2)
- LMNA (lamin A/C)
- MAK (male germ cell associated kinase)
- MAT1A (methionine adenosyltransferase 1A)
- MBD4 (methyl-CpG binding domain 4, DNA glycosylase)
- MBP (myelin basic protein)
- MDM2 (MDM2 proto-oncogene)
- MSC (musculin)
- MTM1 (myotubularin 1)
- MYH1 (myosin heavy chain 1)
- MYH4 (myosin heavy chain 4)
- MYH7 (myosin heavy chain 7)
- MYOT (myotilin)
- MYOZ1 (myozenin 1)
- MYOZ2 (myozenin 2)
- NEFL (neurofilament light chain)
- NRAP (nebulin related anchoring protein)
- NUCLEOLIN (nucleolin multifunctional protein)
- OGG1 (8-oxoguanine DNA glycosylase)
- PAM (peptidylglycine alpha-amidating monooxygenase)
- PINK1 (PTEN induced kinase 1)
- PLAC9 (placenta associated 9)
- PLEC (plectin)
- POLE (DNA polymerase epsilon, catalytic subunit)
- POLG (DNA polymerase gamma, catalytic subunit)
- POLR2A (RNA polymerase II subunit A)
- PPIF (peptidylprolyl isomerase F)
- PRDX6 (peroxiredoxin 6)
- PRX (periaxin)
- PSMB10 (proteasome 20S subunit beta 10)
- PSME1 (proteasome activator subunit 1)
- PYROXD1 (pyridine nucleotide-disulphide oxidoreductase domain 1)
- RAB35 (RAB35, member RAS oncogene family)
- RPAP2 (RNA polymerase II associated protein 2)
- RRM2B (ribonucleotide reductase regulatory TP53 inducible subunit M2B)
- RYR1 (ryanodine receptor 1)
- SELENON (selenoprotein N)
- SFTPA1 (surfactant protein A1)
- SFTPA2 (surfactant protein A2)
- SFTPD (surfactant protein D)
- SGCA (sarcoglycan alpha)
- SGCG (sarcoglycan gamma)
- SH2D4B (SH2 domain containing 4B)
- SH3TC2 (SH3 domain and tetratricopeptide repeats 2)
- SLA (Src like adaptor)
- SLN (sarcolipin)
- SMCHD1 (structural maintenance of chromosomes flexible hinge domain containing 1)
- SQSTM1 (sequestosome 1)
- SRM (spermidine synthase)
- STIM1 (stromal interaction molecule 1)
- TIA1 (TIA1 cytotoxic granule associated RNA binding protein)
- TPM2 (tropomyosin 2)
- TPM3 (tropomyosin 3)
- TSPAN14 (tetraspanin 14)
- TTN (titin)
- UCHL1 (ubiquitin C-terminal hydrolase L1)
- USH2A (usherin)
- VCL (vinculin)
- VCP (valosin containing protein)
- VMA21 (vacuolar ATPase assembly factor VMA21)
- WIPI1 (WD repeat domain, phosphoinositide interacting 1)
- XIRP1 (xin actin binding repeat containing 1)
- XIRP2 (xin actin binding repeat containing 2)
